Organism: Homo sapiens
Source: Harmonizome dataset GO Molecular Function Annotations 2023
Set type: molecular function
Association: gene-molecular function associations from curated gene annotations
Measurement: association by literature curation

Genes (38):
ABCC9 ASIC3 ATP6V1B1 ATP6V1B2 ATP6V1F CALHM1 CALHM2 CALHM3 CALHM4 CALHM5 CALHM6 CHRNE CLU DMAC2L GRIN3B MCOLN1 NALCN P2RX1 PIEZO1 PIEZO2 PKD1 PKD1L3 PKD2 PKD2L1 SLC12A2
SLC29A4 SLC39A2 SLC46A1 SLC4A11 TRPC1 TRPC6 TRPM3 TRPM6 TRPV2 TRPV4 UCP2 UCP3 UNC80

Set: monoatomic cation transmembrane transporter activity
Catalysis of the transfer of cation from one side of the membrane to the other. (Gene Ontology, GO_0008324)
Link: http://amigo.geneontology.org/amigo/term/GO:0008324
